# AKT2

Organism: Homo sapiens
Source: Harmonizome dataset KEA Substrates of Kinases
Set type: kinase
Association: substrate-kinase associations from low-throughput or high-throughput phosphoproteomics data
Measurement: association by data aggregation

v-akt murine thymoma viral oncogene homolog 2. This gene is a putative oncogene encoding a protein belonging to a subfamily of serine/threonine kinases containing SH2-like (Src homology 2-like) domains. The gene was shown to be amplified and overexpressed in 2 of 8 ovarian carcinoma cell lines and 2 of 15 primary ovarian tumors. Overexpression contributes to the malignant phenotype of a subset of human ductal pancreatic cancers. The encoded protein is a general protein kinase capable of phophorylating several known proteins. [provided by RefSeq, Jul 2008] (NCBI Entrez Gene Database, 208)

Genes (32):
- KHSRP (KH-type splicing regulatory protein)
- RACGAP1 (Rac GTPase activating protein 1)
- HTRA2 (HtrA serine peptidase 2)
- CD34 (CD34 molecule)
- EDC3 (enhancer of mRNA decapping 3)
- SGTA (small glutamine rich tetratricopeptide repeat co-chaperone alpha)
- FLNC (filamin C)
- ANKRD2 (ankyrin repeat domain 2)
- CTNNB1 (catenin beta 1)
- CBY1 (chibby 1, beta catenin antagonist)
- EZR (ezrin)
- AKT1 (AKT serine/threonine kinase 1)
- ZNF106 (zinc finger protein 106)
- SH3RF1 (SH3 domain containing ring finger 1)
- SIK2 (salt inducible kinase 2)
- GAPDH (glyceraldehyde-3-phosphate dehydrogenase)
- MAP3K5 (mitogen-activated protein kinase kinase kinase 5)
- H3C1 (H3 clustered histone 1)
- MYO5A (myosin VA)
- PITX2 (paired like homeodomain 2)
- STXBP4 (syntaxin binding protein 4)
- ESR1 (estrogen receptor 1)
- AKT1S1 (AKT1 substrate 1)
- XIAP (X-linked inhibitor of apoptosis)
- PCBP1 (poly(rC) binding protein 1)
- PPARGC1A (PPARG coactivator 1 alpha)
- CASKIN1 (CASK interacting protein 1)
- ARFGEF3 (ARFGEF family member 3)
- CHUK (component of inhibitor of nuclear factor kappa B kinase complex)
- PDPK1 (3-phosphoinositide dependent protein kinase 1)
- FOXO4 (forkhead box O4)
- CLK2 (CDC like kinase 2)

Link: http://www.ncbi.nlm.nih.gov/gene/208
